Disease: WAGR syndrome
Species: Homo sapiens
Database: Rat Genome Database disease ontology annotations
Description: A chromosomal deletion syndrome that is a nephroblastoma that results in a rare genetic syndrome in which affected children are predisposed to develop Wilms tumor, Aniridia (absence of the colored part of the eye, the iris), genitourinary anomalies, and mental retardation. The condition results from a deletion on chromosome 11 resulting in the loss of several genes. As such, it is one of the best studied examples of a condition caused by loss of neighbouring (contiguous) genes.
Identifier: DOID:14515
Synonyms: 11p partial monosomy syndrome; Chromosome 11p13 Deletion Syndrome; WAGR; WAGR Complex; WAGR complices; WAGR Contiguous Gene Syndrome
Parent terms: is a intellectual disability; is a aniridia; is a nephroblastoma; is a 46, XY Disorders of Sex Development; is a Chromosome 11p Deletion Syndrome; is a Hereditary Neoplastic Syndromes
Evidence codes: EXP inferred from experiment; IAGP association of genotype and phenotype; IEA electronic annotation

Genes annotated directly (3):
- ELP4 (elongator acetyltransferase complex subunit 4): IAGP from ClinVar
- PAX6 (paired box 6): EXP from CTD; IAGP from ClinVar; IAGP from ClinVar PMID:10234503; 2 more
- WT1 (WT1 transcription factor): EXP from CTD; IAGP from ClinVar PMID:10094551; IAGP from ClinVar PMID:10224085; 27 more
